HIVEP1 (Homo sapiens): relations recorded in curated interaction databases

HIVEP1 interacts with ALDOB (BioGRID) [PMID 21988832]; APEX1 (BioGRID) [PMID 28986522, 34079125]; APH1A (BioGRID) [PMID 21988832]; APTX (IntAct/BioGRID/HPRD) [PMID 16713569]; AR (IntAct/BioGRID) [PMID 33640491]; ASF1A (BioGRID) [PMID 34079125]; ASGR1 (BioGRID) [PMID 21988832]; ATXN1 (IntAct/BioGRID/HPRD) [PMID 16713569, 23414517, 32296183]; ATXN1L (BioGRID) [PMID 16713569, 32296183]; BANP (BioGRID) [PMID 32296183]; BHLHE40 (BioGRID) [PMID 21988832, 32296183]; BIRC3 (BioGRID) [PMID 30948266]; BNIP3 (BioGRID) [PMID 21988832]; BRCA1 (BioGRID) [PMID 21988832]; BTRC (IntAct/BioGRID) [PMID 19615732, 25332235, 25900982, 26091241, 28514442, 33961781]; CACNA1A (IntAct/BioGRID) [PMID 21078624]; CAMK2G (IntAct/BioGRID) [PMID 32707033]; CCNK (BioGRID) [PMID 32296183]; CD247 (IntAct) [PMID 24502978]; CDC37 (BioGRID) [PMID 32296183]; CDK8 (IntAct/BioGRID) [PMID 29568061]; CDKN2AIP (IntAct/BioGRID) [PMID 26496610]; CENPA (BioGRID) [PMID 34079125]; CHST15 (IntAct/BioGRID) [PMID 26496610]; CLK1 (BioGRID) [PMID 26167880].
HIVEP1 interacts with COIL (BioGRID) [PMID 34079125]; CREB1 (BioGRID) [PMID 32296183]; CREBBP (BioGRID) [PMID 32238831]; DCAF12 (BioGRID) [PMID 37689310]; DNAJA1 (BioGRID) [PMID 21988832]; ELF1 (IntAct/BioGRID) [PMID 35140242]; ELF2 (IntAct/BioGRID) [PMID 35140242]; ELK3 (IntAct/BioGRID) [PMID 35140242]; ELOA (BioGRID) [PMID 32296183]; EMG1 (IntAct/HPRD) [PMID 16169070]; EN1 (IntAct/BioGRID) [PMID 35140242]; ERG (IntAct/BioGRID) [PMID 35140242]; ETS1 (IntAct/BioGRID) [PMID 35140242]; ETV7 (IntAct/BioGRID) [PMID 35140242]; FBXO38 (BioGRID) [PMID 30804394]; FBXW11 (IntAct/BioGRID) [PMID 19615732, 25332235, 28514442, 33961781]; FEV (IntAct/BioGRID) [PMID 35140242]; FOS (IntAct/BioGRID) [PMID 35140242]; FOXL1 (IntAct/BioGRID) [PMID 35140242]; FXR1 (IntAct/BioGRID) [PMID 21653829]; FXR2 (IntAct/BioGRID) [PMID 21653829]; GAA (BioGRID) [PMID 21988832]; GATA2 (IntAct/BioGRID) [PMID 35140242]; GATA3 (IntAct/BioGRID) [PMID 35140242]; GCM1 (IntAct/BioGRID) [PMID 35140242].
HIVEP1 interacts with GOLGA2 (BioGRID) [PMID 34079125]; GSDMB (BioGRID) [PMID 21988832]; H2BC9 (IntAct/BioGRID) [PMID 30021884]; H3-3A (BioGRID) [PMID 36089195]; H3-3B (BioGRID) [PMID 36089195]; H3C1 (BioGRID) [PMID 36089195]; H3C10 (BioGRID) [PMID 36089195]; H3C11 (BioGRID) [PMID 36089195]; H3C12 (BioGRID) [PMID 36089195]; H3C2 (BioGRID) [PMID 36089195]; H3C3 (BioGRID) [PMID 36089195]; H3C4 (BioGRID) [PMID 36089195]; H3C6 (BioGRID) [PMID 36089195]; H3C7 (BioGRID) [PMID 36089195]; H3C8 (BioGRID) [PMID 36089195]; HDAC1 (BioGRID) [PMID 34709266]; HNF1B (IntAct/BioGRID) [PMID 35140242]; HNF4A (IntAct/BioGRID) [PMID 35140242]; HPD (BioGRID) [PMID 21988832]; HSPA1A (BioGRID) [PMID 21988832]; HSPA1B (BioGRID) [PMID 21988832]; HSPA7 (BioGRID) [PMID 21988832]; IGFN1 (BioGRID) [PMID 32296183]; IMMT (BioGRID) [PMID 21988832]; IRF5 (IntAct/BioGRID) [PMID 21903422].
HIVEP1 interacts with IRF8 (IntAct/BioGRID) [PMID 35140242]; KBTBD7 (IntAct/BioGRID) [PMID 26496610]; KDF1 (BioGRID) [PMID 32296183]; KDM1A (BioGRID) [PMID 34709266]; KLF10 (IntAct/BioGRID) [PMID 35140242]; KLF12 (IntAct/BioGRID) [PMID 35140242]; KLF15 (IntAct/BioGRID) [PMID 35140242]; KLF16 (IntAct/BioGRID) [PMID 35140242]; KLF3 (IntAct/BioGRID) [PMID 35140242]; KLF4 (IntAct/BioGRID) [PMID 35140242]; KLF5 (IntAct/BioGRID) [PMID 35140242]; KLF8 (IntAct/BioGRID) [PMID 35140242]; KLF9 (IntAct/BioGRID) [PMID 35140242]; LHX1 (IntAct/BioGRID) [PMID 35140242]; LHX2 (IntAct/BioGRID) [PMID 35140242]; LHX3 (IntAct/BioGRID) [PMID 35140242]; LHX4 (IntAct/BioGRID) [PMID 35140242]; LHX6 (IntAct/BioGRID) [PMID 35140242]; MAD2L1 (BioGRID) [PMID 33961781]; MAGED1 (BioGRID) [PMID 21988832]; MAPK14 (IntAct/BioGRID) [PMID 20936779]; MAPK8 (BioGRID) [PMID 21988832]; MIEN1 (BioGRID) [PMID 32296183]; MTMR3 (BioGRID) [PMID 21988832]; MYB (IntAct/BioGRID) [PMID 35140242].
HIVEP1 interacts with MYH9 (IntAct/BioGRID) [PMID 30021884]; MYOD1 (IntAct/BioGRID) [PMID 35140242]; NFIA (IntAct/BioGRID) [PMID 35140242]; NFIB (IntAct/BioGRID) [PMID 35140242]; NFIC (IntAct/BioGRID) [PMID 35140242]; NFIX (IntAct/BioGRID) [PMID 35140242]; NFYC (IntAct/BioGRID) [PMID 32296183, 35140242]; NHLH1 (IntAct/BioGRID) [PMID 21988832, 35140242]; NINJ1 (BioGRID) [PMID 21988832]; NLGN3 (IntAct/BioGRID) [PMID 21653829]; NPM1 (IntAct/BioGRID) [PMID 30021884]; NR3C1 (BioGRID) [PMID 31182584]; NRF1 (BioGRID) [PMID 32296183]; NUCB1 (BioGRID) [PMID 21988832]; NUP43 (BioGRID) [PMID 37689310]; OGT (IntAct/BioGRID) [PMID 27705803, 32296183]; OTX1 (BioGRID) [PMID 32296183]; PARP1 (IntAct/BioGRID) [PMID 30021884]; PAX2 (IntAct/BioGRID) [PMID 35140242]; PAX6 (IntAct/BioGRID) [PMID 35140242]; PAX7 (IntAct/BioGRID) [PMID 35140242]; PAX8 (IntAct/BioGRID) [PMID 35140242]; PHF21A (BioGRID) [PMID 34709266]; PLEKHB2 (BioGRID) [PMID 32296183]; POGZ (BioGRID) [PMID 32296183].
HIVEP1 interacts with POLR1E (BioGRID) [PMID 34079125]; POU2F1 (BioGRID) [PMID 32296183]; POU6F2 (BioGRID) [PMID 32296183]; PPARG (IntAct/BioGRID) [PMID 35140242]; PRKAR1A (BioGRID) [PMID 21988832]; PRR20A (BioGRID) [PMID 32296183]; PRR20B (BioGRID) [PMID 32296183]; PRR20C (BioGRID) [PMID 32296183]; PRR20D (BioGRID) [PMID 32296183]; PRR20E (BioGRID) [PMID 32296183]; QRICH1 (BioGRID) [PMID 32296183]; RAB1A (IntAct/BioGRID/HPRD) [PMID 16169070]; RAB5A (IntAct/BioGRID) [PMID 26496610]; RARA (BioGRID) [PMID 30021884]; RBBP7 (BioGRID) [PMID 37689310]; RBM47 (BioGRID) [PMID 32296183]; RBPMS (BioGRID) [PMID 32296183]; RCOR1 (BioGRID) [PMID 34709266]; RIDA (BioGRID) [PMID 21988832]; RIGI (BioGRID) [PMID 32513696]; RNASEH2B (IntAct/BioGRID) [PMID 26496610]; RNF186 (BioGRID) [PMID 32296183]; ROR2 (BioGRID) [PMID 32296183]; SCRIB (IntAct) [PMID 23853584]; SDCBP (BioGRID) [PMID 21988832].
HIVEP1 interacts with SERTAD1 (BioGRID) [PMID 21988832]; SH3KBP1 (BioGRID) [PMID 32296183]; SKP1 (BioGRID) [PMID 33961781]; SMAD3 (BIND/IntAct/BioGRID/HPRD) [PMID 15231748, 21988832]; SMC5 (IntAct) [PMID 36373674]; SMG7 (BioGRID) [PMID 29395067]; SNRNP40 (BioGRID) [PMID 37689310]; SNX4 (BioGRID) [PMID 21988832]; SOCS3 (BioGRID) [PMID 21988832]; SOD1 (IntAct/BioGRID) [PMID 26496610]; SOX10 (HPRD) [PMID 16582099]; SOX2 (IntAct/BioGRID) [PMID 35140242]; SP4 (BioGRID) [PMID 32296183]; SP7 (IntAct/BioGRID) [PMID 35140242]; SRF (IntAct) [PMID 35016035]; SRPK2 (BioGRID) [PMID 26167880]; STAT3 (BioGRID) [PMID 21988832]; STAT5B (IntAct/BioGRID) [PMID 26496610]; SUPT5H (BioGRID) [PMID 29395067]; TAL1 (IntAct/BioGRID) [PMID 35140242]; TBR1 (IntAct/BioGRID) [PMID 35140242]; TBXT (IntAct/BioGRID) [PMID 35140242]; TEAD1 (IntAct/BioGRID) [PMID 35140242]; TENT5B (BioGRID) [PMID 32296183]; TERF2IP (BioGRID) [PMID 34079125].
HIVEP1 interacts with TLE3 (BioGRID) [PMID 37689310]; TLX1 (IntAct/BioGRID) [PMID 35140242]; TLX3 (IntAct/BioGRID) [PMID 35140242]; TMEM176A (BioGRID) [PMID 21988832]; TRIM25 (IntAct) [PMID 23853584]; UBC (BioGRID) [PMID 16196087]; UTP4 (IntAct) [PMID 19732766]; VCF2 (BioGRID) [PMID 32296183]; VCL (BIND) [PMID 15163412]; VEZF1 (BioGRID) [PMID 32296183]; VIRMA (BioGRID) [PMID 29507755]; YWHAB (IntAct/BioGRID) [PMID 28514442, 33961781, 35271311]; YWHAE (BioGRID) [PMID 35271311]; YWHAG (IntAct/BioGRID) [PMID 28514442, 33961781, 35271311, 36931259]; YWHAH (IntAct/BioGRID) [PMID 28514442, 33961781, 35271311, 36931259]; YWHAZ (IntAct/BioGRID) [PMID 28514442, 33961781, 35271311]; YY1 (IntAct/BioGRID) [PMID 35140242]; ZC3H10 (BioGRID) [PMID 32296183]; ZFHX3 (BioGRID) [PMID 32296183].